Organism: Homo sapiens
Source: Harmonizome dataset Pathway Commons Protein-Protein Interactions
Set type: interacting protein
Association: protein-protein associations from low-throughput or high-throughput protein-protein interaction data
Measurement: association by data aggregation

Genes (39):
LRP5, NOTCH1, EPHB2, CDH3, EPHB4, LRP4, LRP2, LRP1B, LRP1, LRP3, SORT1, PSEN1, PSEN2, DTX1, NECTIN1, ERBB4, PSENEN, ITGB3BP, EPHB6, EPHB3, SDC3, CDH1, EPHB1, NGF, NOTCH3,
TRAF6, CTNNB1, CD44, DLL1, NGFR, NOTCH4, NOTCH2, DTX4, NCSTN, DTX2, UBC, LRP6, APP, ZNF274

Gene set: APH1B
APH1B gamma secretase subunit. This gene encodes a multi-pass transmembrane protein that is a functional component of the gamma-secretase complex, which also contains presenilin and nicastrin. This protein represents a stabilizing cofactor for the presenilin holoprotein in the complex. The gamma-secretase complex catalyzes the cleavage of integral proteins such as notch receptors and beta-amyloid precursor protein. [provided by RefSeq, Sep 2011] (NCBI Entrez Gene Database, 83464)
Link: http://www.ncbi.nlm.nih.gov/gene/83464
